GO Biological Process Annotations 2025
Organism: Homo sapiens
Source: Harmonizome
curated annotations of genes with biological processes

positive regulation of arginase activity: CD200
nephron tubule morphogenesis: AHI1, KLHL3, WNK4
  The process in which the anatomical structures of a nephron tubule are generated and organized. A nephron tubule is an epithelial tube that is part of the nephron, the functional part of the kidney. (Gene Ontology, GO_0072078)
tripeptide transport: MGST1, NHERF1
  The directed movement of a tripeptide, a compound containing three amino acids linked together by peptide bonds, into, out of or within a cell, or between cells, by means of some agent such as a transporter or pore. (Gene Ontology, GO_0042939)
lysine biosynthetic process via aminoadipic acid: AASDHPPT, AASS
regulation of asymmetric cell division: INSC, POU5F1
  Any process that modulates the frequency, rate or extent of asymmetric cell division. (Gene Ontology, GO_0009786)
autosome genomic imprinting: ZFP57
catechol-containing compound catabolic process: COMT, TOMT
  The chemical reactions and pathways resulting in the breakdown of catechol-containing compounds. Catechol is a compound containing a pyrocatechol nucleus or substituent. (Gene Ontology, GO_0019614)
nephron epithelium development: FOXC1
  The process whose specific outcome is the progression of the nephron epithelium over time, from its formation to the mature structure. An epithelium is a tissue that covers the internal or external surfaces of an anatomical structure. The nephron epithelium is a tissue that covers the surface of a nephron. (Gene Ontology, GO_0072009)
cellular response to testosterone stimulus: AREG, CXXC1, MSN, NCOA4, ROCK2
  Any process that results in a change in state or activity of a cell (in terms of movement, secretion, enzyme production, gene expression, etc.) as a result of a testosterone stimulus. (Gene Ontology, GO_0071394)
NK T cell proliferation: ELF4
  The expansion of a NK T cell population by cell division. (Gene Ontology, GO_0001866)
regulation of pancreatic juice secretion: NR1H3, SCT
  Any process that modulates the rate, frequency or extent of pancreatic juice secretion, the regulated release of pancreatic juice by the exocrine pancreas into the upper part of the intestine. (Gene Ontology, GO_0090186)
apical constriction: CCDC88C, LUZP1
  The actin-mediated process that results in the contraction of the apical end of a polarized columnar epithelial cell. (Gene Ontology, GO_0003383)
regulation of uterine smooth muscle contraction: GPER1, SETD3
  Any process that modulates the frequency, rate or extent of uterine smooth muscle contraction. (Gene Ontology, GO_0070472)
dGMP catabolic process: NT5C1A
regulation of male germ cell proliferation: CIB1, RHBDD1
  Any process that modulates the frequency, rate or extent of male germ cell proliferation. (Gene Ontology, GO_2000254)
isoleucine metabolic process: ACADSB, HSD17B10, HACL2, SOAT1
  The chemical reactions and pathways involving isoleucine, (2R*,3R*)-2-amino-3-methylpentanoic acid. (Gene Ontology, GO_0006549)
neuromast hair cell differentiation: SLC44A4
T cell aggregation: MSN, ZAP70
  The adhesion of one T cell to one or more other T cells via adhesion molecules. (Gene Ontology, GO_0070489)
hair follicle placode formation: GNAS, HDAC1, HDAC2
  The developmental process in which a hair placode forms. An hair follicle placode is a thickening of the ectoderm that will give rise to the hair follicle bud. (Gene Ontology, GO_0060789)
regulation of cGMP-mediated signaling: NHERF4, PDE10A, PDE11A, PDE2A, RUNDC3A, THBS1
  Any process that modulates the rate, frequency or extent of cGMP-mediated signaling. cGMP-mediated signaling is a series of molecular signals in which a cell uses cyclic GMP to convert an extracellular signal into a response. (Gene Ontology, GO_0010752)
cellular response to hydroxyisoflavone: UGT3A2
  Any process that results in a change in state or activity of a cell (in terms of movement, secretion, enzyme production, gene expression, etc.) as a result of a hydroxyisoflavone stimulus. (Gene Ontology, GO_0071413)
negative regulation of microtubule nucleation: ARHGEF7
JUN phosphorylation: MAPK8
  The process of introducing a phosphate group into a JUN protein. (Gene Ontology, GO_0007258)
xanthine metabolic process: XDH
  The chemical reactions and pathways involving xanthine, 2,6-dihydroxypurine, a purine formed in the metabolic breakdown of guanine but not present in nucleic acids. (Gene Ontology, GO_0046110)
box H/ACA snoRNP assembly: NAF1, SHQ1
renal tubule morphogenesis: COL4A1, MEF2C, MTSS1, PRKD2
  The process in which the renal tubule is generated by specification of cell fate, through the maintenance of cell polarity, regulated cell proliferation and morphogenetic cell rearrangements, shape changes and growth. A renal tubule is a tube that filters, re-absorbs and secretes substances to rid an organism of waste and to play a role in fluid homeostasis. (Gene Ontology, GO_0061333)
intestinal epithelial cell development: IL6ST, SRC
  The process whose specific outcome is the progression of a columnar/cuboidal epithelial cell of the intestine over time, from its formation to the mature structure. (Gene Ontology, GO_0060576)
embryonic skeletal limb joint morphogenesis: CTNNB1, OSR1, OSR2
  The process, occurring in the embryo, in which the anatomical structures of a skeletal limb joint are generated and organized. A skeletal limb joint is the connecting structure between the bones of a limb. (Gene Ontology, GO_0036023)
peptidyl-serine ADP-deribosylation: ADPRS
positive regulation of triglyceride storage: APOC4, PLIN2, PLIN3, PLIN5
